Organism: Mus musculus
Source: Enrichr library TRANSFAC and JASPAR PWMs
Set type: genes with a predicted binding motif of a transcription factor near the promoter
Resource: http://jaspar.genereg.net/html/DOWNLOAD/

Genes (1655):
Sh2d7, Vmn1r90, Cracr2b, Fbxo42, Mpeg1, Twf2, Esrrg, 2900026A02Rik, Cmtm7, Adamtsl2, Kcnk4, Hnrnpk, Ist1, Wdr45b, Dnpep, Myl6, Inpp4a, Ssc5d, Caprin1, Rhox2d, Pold4, Utp3, Osbpl5, Rasgef1a, Cnih4,
H4c4, Adamts4, Cpne6, Lhx9, Sft2d3, Cacng1, Homer3, Sh3kbp1, Ca6, Meis3, Grk1, Scnm1, Clcnkb, Rrm2, Hapln1, Slc22a17, Drc11l, Adora3, LOC100503388, Akap8, Pip4p2, Fez1, Tmem63c, Banf1, Slc34a3,
Dut, Tdrd3, Ppp1r9a, Slc32a1, Kdm6b, Ceacam20, Klhl10, Msln, Ceacam2, Nudt18, Trub1, Nr4a2, Agpat4, Syap1, Zswim9, Mpzl1, Rai1, Ly6h, Mrtfa, Fyb2, Or13p10, Phax, Wdfy1, Pold2, Luzp1,
Myl7, Epo, Nop2, Dxo, Trpv5, Ednra, Tmem114, Cnpy3, Gpr83, Il17c, Faim2, Stac, Gas2l1, Slc39a4, Gjd3, Rnmt, Brsk1, Dmrt2, Sult1b1, Syp, Ngf, Rcc2, Zfp467, Nlrp6, Gm266,
Erc1, Aqp6, Tmem229b, Tdpoz8, Iah1, Foxe3, Gm973, Gpt2, Polr1e, Epg5, Ctbp1, Pcbd1, Rmnd5a, Tmsb10, Efna1, Tead2, Fcer2a, Cav3, Spint3, Or5an11, Tnfrsf8, Akr1b10, Cxxc5, Pcdh18, Ubash3a,
Syt12, Sema4a, Stra6, Syce2, Sbk2, Siglec15, Pld4, Sgk3, Jrk, Pias4, Synj2, Enpp7, Slc34a2, Cdk5, Phactr3, Mab21l3, Cdh13, Dap3, Rasl10b, Tnfaip8l3, Zfp747l1, Zfp68, Zfp658, Dagla, Fbh1,
Mfn2, Hand1, Coa6, Tbrg4, Syt1, Gabra2, Lat2, Ankrd61, Polr1g, Mmp1b, Pax3, Eif4a3, Tssk6, Ewsr1, Cd59b, Rpp25l, Chrna2, Atp1b4, Ripply3, Etl4, Gnl3, Nbl1, Epb41l1, Abca7, Nwd1, Usp46,
Cpsf4, Snrnp40, Cldn3, Vegfa, Tsku, Apoc2, Sp6, Itm2b, BC018242, Acsl5, Adamts10, Otud5, Oas3, Kif6, Acat3, Tango2, Hoxb7, Spred3, Dyrk1a, Lair1, Nicol1, Nxf2, Islr2, Cfd, Als2cl,
Nit1, Cdhr3, Pvr, Asxl3, Rbpj, Aadacl4fm2, Siglec1, Cyp4f40, Eml2, Zfp955a, Onecut3, Megf9, Ptger1, Tlr12, Rnf5, Clcn2, Arl5a, Ociad2, Il23a, Scarf2, H4c11, Ube2q1, Igbp1b, Otop2, Tal1,
Inhca, Zp3, Tsga10, Dnmt3a, Mix23, Rassf8, Nr2c2ap, Gramd1c, Gm6812, Ehd2, Mterf3, Trpm2, Catsper1, Lipe, Snap23, Klf16, Fignl1, Adk, Slc6a12, Atp2a3, Gna15, Cd300ld5, Map2k4, Mfsd2a, Gfy,
Golga3, Tchp, Mc1r, Sec14l5, Bcorl1, Oas1f, Lgals2, Prim2, Lgi2, Ccl27a, Il15ra, Nhp2, Plcxd3, Plekhg2, Cd40, Pnp2, Ribc1, Fev, Arrdc5, Ubald2, Bivm, Add2, Serpina1c, Atp13a1, Trim71,
Mip, Fads2b, Tmcc3, Rpl36, Mpp4, Stx1a, Sphk1, Esrra, Cbln4, Or12j4, Slc15a1, 9030612E09Rik, Ccr6, Fbxo17, BC030307, Rabl6, Gadd45g, Anxa9, Cdkl3, Tmem248, Tbl1x, Pira2, P2ry6, Ahsa1, Pcdhgc4,
Cpa5, Iqgap2, Ttc28, Tpsb2, Mcoln3, Lrrc52, Ran, A530016L24Rik, Fgf6, Serpina1a, Tbxa2r, Hsbp1, Srd5a3, Psma4, C1rl, P2ry2, Nlrp4f, Pkp3, 1700016H13Rik, Fanci, Ercc6, Magec2, Arap1, Nufip2, Elovl1,
Bbof1, Casq2, Hoxd8, Lhx6, Retn, Gdf6, Or2at1, Aqp11, Reg3b, Ffar2, Dennd1a, Peg10, Armc12, Hrh2, Dhx15, Rspry1, Fam151a, Fam234b, Has1, Nkg7, Gng3, Nfyc, Pou4f2, Tgif2, Dennd11, L3mbtl3,
Slc4a4, Pwwp4a, Serpine2, Ifna2, C1qc, Atg5, Kank2, Paqr8, Fam114a2, Hras, Exoc4, Myl10, Tbc1d14, Sipa1l1, Ptma, Klhdc9, Kcnq4, Fam177a, Kctd3, Msrb3, Txndc17, Pex11b, Upk1a, Trpm1, Gnptab,
Nr5a2, Comt, Tef, Nefm, Rora, Cenpo, Asap3, Rab3gap2, Cic, Tor4a, Mmp16, Bola3, Sp1, Pnliprp2, Poglut2, Grcc10, Nxnl2, Il18rap, Magi1, Zfp641, Chrne, Wee2, Zdhhc1, Syt14, Qtrt2,
Pawr, Cops9, Pira1, Cbx8, Esco1, Or8u9, Zbtb8b, Prdx1, Lpp, Hrct1, Zfp180, Cul9, Nr2f1, Kctd9, Krtdap, Znrf4, Rad54b, Ampd2, Arpc1a, Hpcal4, Socs2, Rmi1, Gas2l2, Hsd3b7, Tnfaip8l1,
Fcrl1, Sdf4, Alb, Btbd2, Zfp655, Dazap2, Foxi1, Slc26a11, Mapk7, Antkmt, Higd2a, Lif, Lmx1a, Dhrs7b, Rarg, Or10z1, Leprot, Map3k12, Cand1, Med11, Camk1d, Cd160, AI646023, Snrpb, Cltrn,
Capg, Cysltr2, Epn1, Crb2, Prdx2, Apba2, Dnmt1, G0s2, Nfia, Thop1, Rragd, Denr, Ikzf4, Prss3, Orm3, Nppb, Snx10, Rimklb, Bend5, Lrpprc, Chordc1, Samd4b, Nanos2, Alkbh5, Or52r1,
Crebrf, Ces3a, Mgat1, Zfp260, Slc45a4, Zfp771, Mindy4, Calcb, Plin4, Lamb3, Nek6, Ccdc146, Snai1, Rims4, Fam177a2, Rnf208, Slc7a3, F13a1, Cdcp2, Kat7, Slc12a2, Nol3, Fut9, Atp5f1b, Nckap5,
Syt9, Agbl4, Grin2a, Gstm3, Gpn2, Arhgap23, Lnx1, Kcnn2, Polr1b, Pard6a, Elmo3, Gpx8, Rpl35, Slc29a3, Cemip2, Klk11, Tpm1, Pum2, Ak1, Nat8f4, Slc26a10, Cox5b, Wfdc6a, Dnase1l3, Parp10,
Mylk2, Cimip1, Irs3, Morf4l2, Spata7, Pimreg, Phactr2, Ppl, Il11, Tnnt3, Ccl26, Plcd1, Podn, Ceacam1, Xlr5a, Akr1c21, Mmaa, Nacad, Inhbe, Camsap3, Trim63, Sp7, Yipf1, Sh2d3c, Cep55,
H2-T10, Il17b, Bcl2l11, 1700003E16Rik, Nol4, Ccdc43, Fcgbp, Prxl2b, Add3, Krt79, Rnf220, Prss22, Slco2a1, Tspan11, Gal3st1, Aff4, Tnfrsf13c, Pdia5, Calm1, Npc1, Nfatc4, Traf4, Tmem220, Prl8a9, 1700029H14Rik,
Tapbp, Ubqln1, Kcnq5, Ntng1, Sftpa1, Cyp11b2, Sema3b, Eif5a, Cyp2d26, Fxyd2, Lrfn4, Tent5a, Clec2l, Ifnl2, Slc66a2, Pspc1, Ddr1, Ten1, Slc6a6, Kcns3, B3galnt1, Ccer2, Ppp1r1b, Fbxw11, Tesc,
Fau, Prelid3b, Eml1, Cyp2b9, Anxa3, Usp17ld, Slc30a10, Ggn, Dgka, Tmem80, Lnx2, Micos13, Clca2, Ppp1r13l, Arx, Efna5, Lrrc25, Hoxd12, Clcn4, Tcp11, Gm14137, Entpd7, Xlr3a, Rnf207, Tmem176b,
Hnrnpa1l2-ps2, Mical3, Marcksl1, Erln, Lmo2, Aqp9, Gabpb2, Pecr, Trim65, Stard10, Slc26a5, Cep170, Myo1b, Nus1, Me2, Zfp78, Tbc1d10a, Rtf2, Gpsm1, Homer1, Or51af1, Homez, Pdzk1, Or4a71, Nrn1,
Chrna4, Tmem119, Ccdc25, Myo1a, Cdk4, Khsrp, Alg5, Fgf2, Fam13c, Trappc13, Cryba4, Fam162a, Mab21l4, Fibcd1, Galnt16, Trim46, Or51q1c, Capn3, Cd79a, Sbk3, Nxpe3, LOC100502831, Tor1aip1, Gm15104, Tead4,
Pmepa1, Ip6k2, Klhl14, Amh, Rhox2f, Ifna12, Pira4, Acin1, Golga4, Hoxc4, Psme3ip1, Pde4c, Fbxo30, Cbs, Slc4a2, Paqr9, BC003965, Spata19, Il13, BC061194, Cd5, Acy3, Or2t44, Loxl4, Wdtc1,
Tfap2e, Nfib, Tmem51, Siglech, Kcnip1, Ehd1, Rab22a, Fbrs, Satb1, Calca, Ldc1, Mxra8, Plb1, Mvp, Igfbp7, Smpd5, Cacnb3, Amigo3, 2310022A10Rik, Tnni2, Plppr4, Fam120c, Ctif, Ldha, Cxcl14,
Asnsd1, Sdcbp, Tmem247, Nlrp12, Tstd1, Slc22a21, Cyp1a1, Zcchc24, Grin2b, Smok3a, Tfpt, Or52n4, Pdcd1lg2, Tnfsf13, Smco2, Kcnd3, Ankle1, Asprv1, Card11, Or1m1, Krtap10-31, Enpp5, Kri1, Pmp2, Ppp2r2b,
Ace, Hyal2, Ptafr, Arhgef18, Cass4, Prr3, Npffr1, Zfp329, Tmem86b, Ascl2, Ciao3, Ssx2ip, Irf4, Senp6, Hecw1, Haao, Agpat1, Cd151, Sart1, Gap43, Or9s14, Sat2, Rara, Dll4, Hmces,
Ndufa5, Izumo3, Cfap47, Ffar4, H60b, Mael, Lpo, Cuedc1, Ccng1, Or2d2, Apmap, Pla2g5, Cnot12, Agxt, Ca4, Slc8b1, Fam117a, Gpr132, Nrp2, Krtap19-5, Mtch1, Pcdh8, H2al2c, Smoc1, Pdzd2,
Phgr1, Camk2d, Kap, Map7, Cmtr2, Cys1, Fhl4, Cacng3, Ccn1, Tdpoz2, Slc10a4, Ttc3, Edem3, Eif3m, Mcts1, Erbin, Bpgm, Kremen1, Carmil2, Irs1, Ddb1, Cbr2, Adgrg2, Lrrc56, Zfp438,
Smurf1, Prmt8, Dctd, Klk10, Muc4, Tmem139, Zbtb39, Mpo, Cngb1, Dnajb6, Kcnj6, Lmod1, Ankrd33b, Cdk15, Pde8b, Pax6, Smim1, Fabp5, C1galt1, Mybph, Mrgprd, Nuak1, Gtf2h3, Mrgprh, B3gnt7,
Rhog, Hs3st6, Atoh8, Ptpn18, Knl1, Tle6, Atp5mc2, Mx1, Hspb2, Eda, Myadm, Kdelr1, Elfn1, Dusp19, Trpc5, Plec, Trerf1, Ift54, Slc38a3, Camta1, Pds5a, Igsf9, Tagln2, Nucleolin, Apoc1,
Ankrd13d, Bst2, Igsf8, Arhgef15, Vmn2r81, Tfap2c, Ablim1, Arfgap3, Dst, Hpca, Hbegf, Fam241b, Tmem97, Vpreb1b, Zfyve21, Ambp, Tnfrsf1a, Tas2r130, Atp1a3, Fh1, Or10h28, Lrrc8d, Neto1, Pex16, Tex24,
Pxt1, Rtn4, Mc5r, Unc13a, Scgb1c1, Col17a1, Gapt, Tmem40, C130050O18Rik, Cyp2b13, Stc2, Max, Ndufa11, Padi4, Wfdc21, Fsd1l, Prlh, H2-M1, Pirb, Tpm4, Tmc6, Gjc1, Sun3, Map2k6, Qrfpr,
Efcab6, Lilra6, Hspa4, Bicc1, Dact1, 1700034J05Rik, Mapk10, Lmna, Rplp1, Or55b4, Icosl, Zranb2, Tmem106a, Dtd1, Ccdc83, Slc17a7, Tbc1d10c, Stmn4, Cmklr2, Pabpc4l, Sirt7, Lcn2, Prnp, Serpina1b, Rab5c,
Aqp2, Gnptg, Mfsd6, LOC547349, Krtap9-21, Or10x4, Ca14, Paox, Gpr137, Chst4, Wnt16, Zfp780b, Psat1, Coa8, Pkm, Adam3, Cplx3, Sp5, Jaml, Ctu2, Xkr4, Ctrb1, Ccdc7a, Cxcr5, Mark2,
Rilp, Npas2, Slc34a1, Ankrd16, Spef2, Ptgds, Dnase1l2, Speg, Pea15a, Pdk3, Tmem116, Csnk1d, Keap1, Xpo1, Wdr86, Tlx3, Chrm1, Reep6, Kcnn1, Arhgap25, Or11g27, Msh5, Rassf6, Med18, Ppil3,
Cep83, Tns2, Mboat2, Stx3, Ifih1, Ttpa, Grik5, Usp44, Srcin1, Spsb3, Def8, Prl2a1, Tppp, H2-T24, Tmem63a, Snx25, Ntrk3, Semp2l1, Gmfg, Nfatc3, Ube3b, Gdpd5, Rpain, Cox4i2, Vps13a,
Spaca4, Dppa1, Zfp955b, Ddn, Nr1d2, Grhpr, Cgref1, Zfp511, Rab36, Cyba, Ttc6, Sgca, Tubb2b, Cdh1, Kmt2c, Supt16, Tmem106b, Rcn3, Tubd1, Acsl4, Dnaja3, Hoxd11, Cacng5, Zpld2, Crispld2,
Pank4, Spart, Jph3, Dock5, Ndrg2, Clec2g, Tnfsf13b, Ccl17, Anpep, Pcsk1n, Gpd1, Kifc3, Pla2g12b, Alx3, Mgll, Emp3, Dock10, Cryab, Mlf1, Trappc6a, Cdk17, Casp8, Fam149a, Polr1d, Jpt1,
Tbc1d15, Dppa2, Mbnl3, Tmem164, Gm2897, Polr1h, Ttc38, Cadm4, Arhgef2, Reep5, Zfp811, Dnajc11, Tbpl2, Rps27a, Rhbdl3, Sspo, P2rx7, Spsb2, Tspan32, Nup85, Tmsb15b1, Ypel4, Vat1l, Slit1, Rdx,
Rtn2, Abcc8, Xylb, Pdik1l, Hs3st2, Dnaja2, Eif2ak1, Cygb, Trhr2, Tmem150c, Ccdc33, Phf8l, Trib3, Ppp2r2c, Mcub, Prss36, Gpt, Wnt2b, Atp2b2, Or1n1, Spty2d1, Kdm2a, Lrrc43, Mmd2, Cldn10,
Smok2b, Klk12, Hvcn1, Ccdc60, Kcng1, C4b, Nrtn, Lilra5, Ptpn7, Ttc7b, Pfdn2, Dach2, Noazfp, Utp14a, Ank3, Prm3, Cc2d1a, Apeh, Cant1, Abl1, Zcchc17, Aqp5, Sh3tc2, Chpt1, Camk2b,
Avpr2, Tstd3, Tbx19, 2410002F23Rik, Gramd1b, Haus4, Ceacam12, Dtx4, Rbm44, Whr1, Jade2, Aebp1, Zfp568, Snph, Il2rb, Xlr5c, Ahsg, Rnase13, Tmc8, Atg14, Dus3l, Mageh1, Slc6a5, Braf, Ada,
Gdpd3, Nipal4, Arhgap4, Pitrm1, Prkg2, Asap1, Zfp382, Retsat, Ppfia3, Ythdf3, Atp2b3, Praf2, Adtrp, Plau, Cimip2c, Slc10a4-ps, Pira11, Sytl4, Cpxm1, Airim, Shisal1, Scnn1a, Adgrd1, Krt7, Pak6,
Bmal2, Taar9, Plekhg4, Smyd1, Ifit1, Gtf3c5, ABP1, Vmn1r218, Sgta, Rgl3, Ndufs8, Snrpa1, Or4x15, Patl1, Kif7, Pcp4, Pou5f1, Pnrc2, Mplkip, Rhot2, Sgce, Chrnb4, Trp53rkb, Vgf, Adra2c,
Zbed4, Plin1, Tubb3, Epb41l4a, Clcf1, Chpf, Slc35a1, Ltv1, Tmem160, Gpatch1, Il11ra1, Vdac2, Ccnq, Nkd2, Tcirg1, Cntfr, Tmem131l, Dio3, 1700003F12Rik, Sting1, Marchf9, Ckap4, Srebf1, Aff2, Ppp5c,
Akna, Ociad1, Map1a, Zbtb46, Uevld, Kif21a, Slc12a4, Acvr1c, Rab7b, Bfsp2, Grip1, Entpd8, Celf4, Klhdc3, Stom, Lims2, Fam184b, Synpo, Mrpl51, Ndufaf6, Nfix, Pdx1, Dkk1, Nfat5, Hoxa1,
Ankrd10, Vrtn, Gip, Ret, Adarb2, Tsr3, Ube2e2, Or13p5, Dpep1, Vipas39, Cfap263, Cimip4, Oas1g, Trim45, Sec14l3, Cyyr1, Bcor, Csnk2a1, Arfgap2, Kcnk10, Ccdc24, Caln1, GM14548, Ptgis, Ttc9b,
Hmgn1, 4933427D14Rik, Fam13b, Ptprcap, Dnah17, Ncaph2, Oas1d, Ocm, Zkscan5, BC027072, Exog, Cfap20dc, Oxtr, Krt20, Pde9a, Rreb1, Parvb, Meis1, Lasp1, C030006K11Rik, Skint1, Pira7, Jade1, Btbd17, Mamld1,
Gtsf1l, Polr1c, Stk3, Park7, Mybphl, Aplnr, Sox5, Bclaf3, Mrgprf, Zfp82, Jup, Gm3985, Plet1, Paics, Jmjd4, Prr27, Lpin1, Vav1, Sypl1, Rfx4, Bscl2, Mrpl19, Hgfac, Srgn, Klc1,
Gask1a, Bad, Slc6a8, Tomm6, Med31, Sv2a, Ttyh1, Klf1, Gas6, Zfp947, Nectin2, Dnajb8, Foxd3, Cyp8b1, Def6, Dmkn, 6430571L13Rik, Dynlt1b, Xlr5b, Ihh, Gnaq, Neto2, Basp1, Wrn, Unc93b1,
Zdhhc13, Abhd17a, Misp, 1600014C10Rik, Spatc1, Cmtm2b, Adamts3, Acsbg2, Ksr2, Sulf1, Scel, Hemk1, Sqor, 2510009E07Rik, Ftcd, Gramd2a, Evi5, Pold1, Ryr1, Sec24c, Sbsn, Elavl2, Fiz1, Sack1c, Nhlh1,
Vps28, BC013712, Dmrtc1b, Asphd1, Mas1, Senp8, Cd300ld4, Pigv, Fam185a, Arhgap27, Treml1, Nqo2, Ccdc7b, Tnfrsf25, Onecut2, Ypel5, Or2t26, Fbxo34, Ankrd23, Rph3a, Tex22, Arhgef25, Stimate, Cd177, Mxi1,
Nhsl1, Gm7168, Slc33a2, Tmem72, Izumo1r, Ticrr, Pank1, Blnk, 4930519G04Rik, Kcnt1, Rnf111, Stkld1, Nrg1, Timeless, Slc14a1, Lats2, Ifi202b, Vasp, Gpr68, Celf2, Arhgef10l, Med16, Gng5, Aox1, Bcar1,
Scn9a, Ppp1ca, Nipbl, Gria1, Npy5r, Saxo2, Trp53i13, Abracl, Mideas, H2-T3, Phf6, Rpl38, Chid1, Ccdc42, BC018507, Ntrk2, Csnk1g2, Cyp2b19, Tmem89, Ceacam11, Thap4, Rgp1, Wap, Bloc1s3, Tmem254,
Samd4, Serpina1d, Tk2, Qrfp, Tspyl2, Ndufb7, Grsf1, Chrnd, Oosp2, Bcan, Sbspon, Ugt2a1, Abcg3, Gatb, Lrtm1, Rhof, Sox10, Zfp395, Ppfia1, Tmprss6, Phc2, Pdrg1, Ripor1, Kcnh4, Trappc3l,
Wnt7b, Bend3, Pwwp4d, Gnb5, Neurl2, Pclaf, Doc2a, Sergef, Ptpn5, Slc60a1, Il18, Trim37, Wdr81, Ect2, Chrng, Pde3a, Gm5464, Fgr, Pde2a, Or6c38, Srsf5, Uhrf1, Ifitm2, Dis3l, Dynlt1f,
F7, Slc7a6, Igf1r, Nipsnap1, Tgfbr3l, Spi1, Trim39, Brme1, Mn1, Arhgef4, Emb, Sult2b1, Sprn, Syn2, Cnnm1, Mier2, Nt5c3b, Pdcd4, Mroh2b, Opalin, Shroom4, Phlpp1, Pltp, Renbp, Lrtm2,
Rpl6, Cd99l2, Arrb1, Gstm1, D630023F18Rik, Sc5d, Mbip, Polg, Mx2, Mrpl46, Defb28, Il27ra, Cysrt1, Matcap1, Ifitm3, Acrbp, Nbas, Bcar3, Rab44, Spink2, Tacr3, Ajuba, Pdp1, Pigp, Kcnf1,
Nelfe, AU022751, Hs3st5, C1qtnf4, Padi2, Nr3c2, C5ar2, 2310011J03Rik, Lrch1, Ninj2, Psme2, Pabpn1l, Rapgef2, Slc16a11, Vps37d, Spryd3, Ppil6, Slc10a5, Slc39a7, Sack1f, Efhb, Itgbl1, Rab17, Mims1, Ass1,
Clca1, Lrfn1, Slc16a8, Dyrk1b, Erc2, Selenon, Irf6, Nyx, Marchf7, Fam114a1, Speer4d, Rxylt1, P4ha2, S100a16, Rasgrp1, Pou2f1, Dclk1, Src, Prpf40a, Slc4a8, Ackr1, Tubgcp3, Syt2, Impa2, Tmem174,
Pon1, Mctp2, Cetn2, Synm, Tdrd5, Usp28, Cyb5r4, Igflr1, Mlph, Dgcr2, Pira6, Kcnip4, Serpina1e, Napsa, Ppm1f, Fam78b, Scgb2b24, Spint2, Ranbp3, Taar7d, Zfp661, Rnf186, Rpl22l1, Ltb4r1, Fbxl19,
Cpeb1, Slc4a11, Ccm2

Set: CACYBP (mouse)
